Conasprella delessertii: curated Gene Ontology annotations
Source: UniProt-GOA
Evidence codes: EXP inferred from experiment

extracellular region (cellular component, GO:0005576)
- P84698 (Conotoxin de13a): located in, EXP PMID:16101297
